Organism: Dictyostelium discoideum
Source: Gene Ontology annotations
Aspect: cellular component
Evidence codes: IBA biological aspect of ancestor

Genes annotated directly (1):
- coq1 (hexaprenyl pyrophosphate synthetase): part of, IBA

Further genes annotated to more specific terms (1):
- DDB_G0271830 (hypothetical protein)

GO term: polyprenyl diphosphate synthase complex
A complex that possesses polyprenyl diphosphate synthase activity involved in the synthesis of the isoprenoid chain of ubiquinone whose length varies between organisms.
Identifier: GO:0032476
Parent terms: is a transferase complex
Child terms with annotated genes: dehydrodolichyl diphosphate synthase complex (1)
